Transcription factor: ZFP28 (ZFP28 zinc finger protein)
Species: Homo sapiens
Database: ChEA3 tissue library, lymphatic
Content: genes co-expressed with the factor in samples of this tissue

Co-expressed genes (300):
ZNF879, UBE2FP1, RP11-60C6.5, RP11-360D2.2, OR7E117P, ZNF501, RP11-603K19.1, TSEN15P2, RP11-193I22.2, DPY19L1P2, BTBD8, RP11-631M21.7, UBE2V2P3, DUTP6, AC022153.1, OR8B3, OR8A2P, RP11-674I16.2, H1-8, RP11-572M11.2, ETF1P1, NECAP1P2, ZNF209P, ZNF847P, AC005758.1,
ANKRD34C, RP11-444J21.2, RNF19BPX, CCDC172, RP11-560G2.2, TAF13P2, RP11-547M24.1, MTCO2P31, TMEM14DP, AC010412.1, AC022405.1, PDCL3P6, NF1P5, UNC93B4, UBQLN4P2, LCE3D, RP11-277I20.2, AC009945.4, DDX6P2, REXO1L8P, TRAPPC2P5, BTF3L4P4, RP11-277I20.3, MED15P6, AL358852.1,
RP11-204E4.4, OR7E1P, MTHFD1P1, KRT8P37, FRG2GP, HNRNPH3P1, NRBF2P3, PIGUP1, RP11-51L5.3, HIGD1AP8, ELOCP2, TACC1P1, CTD-2528L19.3, TPPP2, CICP23, RP11-569G9.7, NDUFAF4P4, KRTAP21-4P, RP11-420A21.1, RP11-208G20.3, RP11-307L3.2, CSPG4P3Y, DUXB, CSPG4P4Y, THAP5P1,
ECEL1P1, RP11-195F19.29, CTD-2290P7.1, RPL21P71, RP11-548K12.6, RP11-274J2.1, NRBF2P1, OSTCP5, AC013470.8, EDDM3CP, PGGT1BP1, AC073055.2, RPL36AP29, BX255923.2, RP11-262M14.2, QRSL1P2, OVOL3, VN1R82P, OR4F7P, RPL15P1, RP11-674I16.1, TUBA3GP, KRTAP4-8, PHB1P1, RP11-391J13.1,
TSSK1A, HMGA1P2, EEF1B2P5, LARP1BP2, AE000658.25, GALNTL5, XXYAC-YM21GA2.1, KCNIP4, CTC-260E6.12, RP11-188I24.1, TEX55, PSMC1P12, RP11-790I12.6, RP11-108O10.8, ABHD17AP1, AC013262.1, RP11-565P22.6, CTD-2522E6.4, COX5AP2, Z69890.1, TATDN1P1, RP11-142L4.2, CSF2RBP1, RP11-271K11.5, NDUFAF4P1,
RP11-3K24.3, GAPDHP31, RP11-687F6.4, RP3-406A7.5, RP11-232D9.1, RP4-612C19.1, C3orf49, RP3-340B19.2, AC104978.1, RP11-220I1.4, DNAJC16, SDAD1P1, GJA6P, COP1P1, RPL18AP8, OR8B7P, R3HDM2P2, CTD-2275D10.2, HTR5BP, PPIAP13, RP11-90H3.1, SH2D4B, UGT1A13P, PDE6H, NTAN1P2,
CCT4P2, NLRP9P1, OR9A1P, PPIAP24, ZNF491, LRRFIP1, ADAM18, RP5-1061H20.3, ZFP3, SIAH3, ZNF890P, SOCS5P2, RP11-104C4.6, DAOA, RP3-522J7.5, MTCO1P45, ZNF582, RP11-156F23.2, CTC-281F24.2, AC005336.5, DCDC2B, RP11-476C8.2, NCAPGP2, S100A7A, RP11-793K1.1,
RP11-863K10.4, SEC14L3, ANKRD66, OR7E7P, RAB2B, RP5-1163L11.2, TMOD4, RP5-988G15.1, RP11-76H14.2, TRBV22-1, RPL4P6, RPL26P30, RP11-330L19.1, RPS12P20, RP13-347D8.7, LRRTM3, RP11-337A23.5, RP11-613C6.4, RPL5P14, RPS15AP6, TUFMP1, RP11-720N19.1, RP11-57C19.2, CTB-79E8.3, AP000866.1,
VN1R5, DNAI7, RP13-258O15.1, RGR, CTC-273B12.7, RP11-40H20.5, RP11-336N8.3, PEX12, ACTG1P22, MTCO3P13, TTC17, PIGY, CYCSP38, CTD-2576D5.3, RP11-638I2.10, WFDC11, RP3-407E4.4, AC013474.4, SBF1P1, AC078899.3, BLZF1, AL513412.1, ACTG1P16, HAUS6P1, MIDEAS,
SCGB2B2, TUBB4AP1, L34079.2, TMEM232, TBC1D29P, TERF1P5, CCDC83, RP11-411B6.6, LINC00933, RP11-972K6.1, LEKR1, SNRPGP2, ZNF432, SENP7, SUMO2P20, FTLP5, PPIAL4A, AC012501.3, IFT88, CTC-512J14.5, SACK1C, RP11-4K3__A.3, RAB12, MIP, ZNF30,
OCM, DUX4L18, ERHP1, ZNF677, ZNF355P, PATE2, USP46, OR10V3P, RPS3AP46, RHOXF2B, FRG1KP, ARHGDIG, RP11-396M11.1, CAGE1, RP11-333A23.2, AC000089.3, RP13-582O9.6, INS-IGF2, TTC8, RP11-72B4.2, RP11-312J18.5, FAM107A, CCDC60, AL031664.1, KRT82,
PAX7, BNIP3P5, TSSK4, EXPH5, NAP1L4P1, CNN2P8, RPS26P28, ZNF33B, UBE3AP2, RP11-677M14.6, NAA11, RP11-313M3.1, APOBEC3D, PCDHB19P, RP11-538P18.1, RP5-1198O20.5, HNRNPLP1, RP11-556O9.4, RPL7AP60, USP47, TSSK6, AC073610.5, RP11-777J24.1, ZKSCAN5, PCDHA5
